proepicardium cell migration involved in pericardium morphogenesis
Rattus norvegicus, Gene Ontology annotations

The coordinated movement of a mesenchymal proepicardial cell to the surface of the developing heart.

Identifier: GO:0003345
Parent terms: is a cell migration involved in heart development; part of pericardium morphogenesis
Aspect: biological process
Evidence codes: IEA electronic annotation; ISO sequence orthology; ISS sequence or structural similarity

Genes annotated directly (1):
- Flrt3 (fibronectin leucine rich transmembrane protein 3): involved in, ISS; IEA; ISO
